Organism: Caenorhabditis elegans
Source: WormEnrichr library GO Biological Process 2018
Set type: genes annotated to a Gene Ontology biological process

Genes (14):
- dhhc-1 (Palmitoyltransferase)
- dhhc-10 (Palmitoyltransferase)
- dhhc-11 (Palmitoyltransferase)
- dhhc-12 (Palmitoyltransferase)
- dhhc-2 (Palmitoyltransferase)
- dhhc-3 (Palmitoyltransferase)
- dhhc-4 (DHHC-types zinc finger protein;Palmitoyltransferase;Zinc finger DHHC domain-containing protein 4)
- dhhc-6 (Palmitoyltransferase)
- dhhc-7 (Palmitoyltransferase)
- dhhc-8 (Palmitoyltransferase)
- dhhc-9 (Palmitoyltransferase)
- spe-10 (Palmitoyltransferase spe-10)
- spe-21 (Palmitoyltransferase)
- Y57G11C.33 (Ras modification protein ERF4)

Set: peptidyl-S-diacylglycerol-L-cysteine biosynthetic process from peptidyl-cysteine (GO:0018231)
